Organism: Homo sapiens
Source: CellMarker 2.0
Tissue: Brain
Condition: Glioma

Marker genes (5):
- CTLA4 (cytotoxic T-lymphocyte associated protein 4): experiment (PMID 34267752)
- PDCD1 (programmed cell death 1): experiment (PMID 34267752)
- HAVCR2 (hepatitis A virus cellular receptor 2): experiment (PMID 34267752)
- GZMB (granzyme B): experiment (PMID 34267752)
- LAG3 (lymphocyte activating 3): experiment (PMID 34267752)

Cell type: Exhausted T(Tex) cell, Brain, Glioma
Cell Ontology: CL:0011025
Papers: EVA1C Is a Potential Prognostic Biomarker and Correlated With Immune Infiltration Levels in WHO Grade II/III Glioma. Frontiers in immunology 2021 (PMID 34267752)
